Organism: Homo sapiens
Source: ChEA3 tissue library, muscle
Content: genes co-expressed with the factor in samples of this tissue

Co-expressed genes (300):
NT5DC3, RBFOX3, TACR2, ZNF33BP1, BMP3, MYH11, LHCGR, KCNMA1, DIP2C-AS1, C3orf70, EPHA6, UBXN10, GLP2R, AC010886.2, CDHR3, STARD9, RP11-598O12.1, MTCYBP21, NBEA, FAXC, MAB21L2, PDZRN4, PIRT, NFIA, GRIK3,
GPR17, SLMAP, MBD5, LPP, LIPI, CSPG4P12, GTF2A1L, DNM1P51, CNTNAP3B, PLA2G2F, CTB-133G6.1, CARINH, PGM5, RP11-379I19.2, CRYBG3, PTCHD1, CHRM3, PRKCB, CNKSR3, JMY, RP11-462D18.2, NKX2-3, PRIMA1, PHC3, HPGD,
PTBP2, SORBS1, ACTG2, PDE3B, TNS1, PLA2G2C, ADGRB3, STON1-GTF2A1L, SYNPO2, ZNF248, ZNF483, SLC5A7, RP11-346E8.1, MPV17L, TPCN2, CNGA3, RPS6KA5, MYLK, FZD5, ST8SIA1, ARL17B, ZNF233, BTC, ARID1B, RP11-216M21.1,
PCSK7, PGR, PBX1, MDM4, HSPE1P11, NAIP, IL5, GK5, RP11-1023L17.1, AP3B2, DENND3, AC002366.3, BTG2, KANSL1, LHFPL5, SMG1P1, AC069063.2, MST1L, N4BP2L2, LRRC37A2, NDE1, RP11-619A10.1, PURA, RPL7L1P9, SETBP1,
TAC4, AGO3, GPATCH2L, ASH1L, TMOD2, HOOK3, CYP4V2, MLANA, REPS2, FNBP1, TTC23, HLF, DGKG, RP11-231N9.1, ADGB, KRT24, RP11-301A5.2, SMAD2, GOLGA2P5, GPR155, TMEM252, RBM17P2, GPRASP1, ZNF280D, UBN2,
AC159540.14, ZNF546, SCN7A, SHANK2, BAZ2B, SSUH2, TPSG1, SHPRH, ELOBP3, VPS13B, SYNM, ZNF814, LRCH3, TIGD1, INO80D, BCLAF3, RP11-568K15.1, ZNF891, HYCC2, MTCO1P9, RP11-114M1.3, ZNF662, FMO5, ICA1L, MTND4P8,
ZBTB20, NPIPB4, CATSPER2, POLR2J3, SNX29P2, JCAD, ZNF354B, ZNF652, FBXL20, ZNF780B, RALGAPA1, ESYT3, ARIH1, COX6CP15, CFLAR, SKOR2, GNAO1, RP1-27C22.1, KMT2C, RP11-386I23.1, CSRP1, RP11-1264N5.1, KIAA0825, RP11-15J10.8, PSD,
CHL1, CD180, SZT2, RP11-9J18.1, LRRC37B, SCAI, VIP, MED28, RP11-124L9.2, RP11-157K17.5, RP11-453N18.1, AQP8, PLEKHA3, HMCN2, PLCB1, KCNN3, GPLD1, NEXMIF, ANKRD36, IQCN, ZNF235, MKLN1, BNC2, TIPE1, SSBP2,
RP11-162G10.1, EPC1, BRWD1, LINS1, SMTN, DNHD1, AC000367.1, ERVW-1, C1QTNF7, ZBTB25, ZNF782, PPP1R9A, DMD, POU5F2, ACSBG1, ITPKB, SECISBP2, RFFL, PLEKHM3, ZMAT1, KANSL1L, PDE4D, CCDC144BP, CROCCP3, NCOR1,
PIAS2, SLC5A9, TEX35, ARHGAP10, ANKRD12, CHP2, CARF, ZNF264, RP11-646I6.3, GABPB2, ANKLE1, SEZ6, EFCAB12, RASSF3, AC092881.1, FANCC, MGAT4A, AC005588.2, KMT2A, HLA-DPB2, PPARGC1B, MAPKAPK5, RRP8, DPH6, ZNF540,
SMG1, MRPL42, ZNF37BP, TAS2R30, PLEKHH2, RSBN1L, VPS13D, NHLRC2, TMEM236, PCP4L1, TPRXL, TMC2, ZFP14, ZNF37A, NRDE2, LRIG2, AOC4P, AFF1, MARF1, AC019070.1, RIC3, SERPINA10, SBF1P1, NHSL2, MBNL1,
ANKRD44, KCNMB1, SGK3, NR2C2, PLEKHA1, HDAC4, INPP4A, RP11-484L7.2, TAS2R64P, ZNF250, RP11-452D2.2, ANKAR, ZBTB37, NTSR1, METTL8, BCAS3, ANKRD36C, INTS6, TTC34, ZNF529, INPP5B, NPIPB5, ZC3H6, EGLN3P1, MAGI2

Transcription factor: FOXP2 (forkhead box P2)
